Organism: Mus musculus
Source: miEAA, GO Annotations indirect mature

microRNAs (14):
mmu-miR-124-3p, mmu-miR-139-5p, mmu-miR-146a-3p, mmu-miR-146a-5p, mmu-miR-146b-5p, mmu-miR-1912-3p, mmu-miR-344d-3p, mmu-miR-344e-3p, mmu-miR-34a-3p, mmu-miR-34a-5p, mmu-miR-34c-5p, mmu-miR-380-3p, mmu-miR-410-3p, mmu-miR-451a

microRNA set: arterial endothelial cell differentiation (GO:0060842)
